# lymphedema-distichiasis syndrome

Organism: Homo sapiens
Source: Rat Genome Database disease ontology annotations
Evidence codes: EXP inferred from experiment; IAGP association of genotype and phenotype

A syndrome characterized by lymphedema of the limbs and double rows of eyelashes that has material basis in heterozygous mutation in the FOXC2 gene on chromosome 16q24.1.

Genes annotated directly (1):
- FOXC2 (forkhead box C2): EXP from CTD PMID:11078474; IAGP from ClinVar; IAGP from OMIM; 5 more

Identifier: DOID:0111509
Synonyms: hereditary lymphedema-distichiasis syndrome; LPHDST; lymphedema with distichiasis
Parent terms: is a autosomal dominant disease; is a syndrome; is a lymphedema
Child terms with annotated genes: Lymphedema-Distichiasis Syndrome with Renal Disease and Diabetes Mellitus (1)
